# Transmissible Gastroenteritis, of Swine

Organism: Homo sapiens
Source: Rat Genome Database disease ontology annotations
Evidence codes: EXP inferred from experiment

A condition of chronic gastroenteritis in adult pigs and fatal gastroenteritis in piglets caused by a CORONAVIRUS.

Genes annotated directly (1):
- ATP1A1 (ATPase Na+/K+ transporting subunit alpha 1): EXP from CTD PMID:28438630

Identifier: DOID:9008817
Synonyms: Porcine Transmissible Gastroenteritides; Porcine Transmissible Gastroenteritis; Swine Transmissible Gastroenteritides; Swine Transmissible Gastroenteritis
Parent terms: is a Coronavirus infectious disease; is a Swine Diseases
